# Renal SN-12C BTO:0004221 SN12C NCI60

Organism: Homo sapiens
Source: Enrichr library ProteomicsDB 2020
Set type: proteins with high abundance in a cell line or tissue by mass spectrometry
Resource: https://www.proteomicsdb.org/

Genes (270):
AARS1, ACD, ACSL4, ACTN4, ADAT1, AHDC1, AHNAK, AHNAK2, AHSG, AJUBA, AKTIP, ALKBH5, AMOTL1, AMOTL2, ANK2, ANKRD28, ANKRD40, APBB1, APBB2, APPL2, ARHGAP23, ARHGAP39, ARHGEF12, ARHGEF17, ARL2BP,
ARNT, ATG13, ATG7, BAG3, BAIAP2, BARD1, BCOR, C19orf33, CAMK1, CAND2, CAP2, CAPG, CAPN15, CAPN2, CAPNS1, CAPZA1, CARHSP1, CASP8, CASZ1, CBX1, CBX6, CCDC102A, CCDC33, CCDC85C, CDA,
CDC42EP2, CDC42EP3, CERCAM, CFL2, CLIC1, CLIC4, CLIP1, CNN3, CNOT4, COPZ2, CPA4, CPNE2, CRIPT, CSPP1, CTIF, CYTH3, DAB2, DCAF6, DHX38, DNAJA2, DNAJB4, DNM1, DST, DTX2, DYNC1I2,
DYNC1LI2, DYNC2I2, DYNLT3, ECI2, ECM1, EDC4, EFEMP1, EFHD2, EHBP1, EHD2, EIF6, EPC1, EPN2, EVI5, FAAP100, FAM168A, FBXO11, FCER1G, FCHSD1, FEZ2, FHL2, FLCN, FRMD6, FSTL1, GAS6,
GSTM4, GTF2H3, GTF2H5, GTF2IRD1, HCFC2, HECTD1, HERC4, HNRNPA3, HPS5, IFT140, IFT81, ITGB8, KANK2, KBTBD4, KDM6A, KPNB1, KRT4, KRT80, LAMA1, LAMB2, LATS1, LIMA1, LLGL1, LMTK2, LPIN1,
LRIF1, LRRC42, LRRK1, LYST, LZTS1, MANSC1, MAP1B, MAP4K3, MAPK7, MATN2, MED31, MEST, MICAL3, MPRIP, MSRB3, MTCL2, MVP, MYL6, NAV1, NCAPH2, NDEL1, NDRG3, NFAT5, NMT2, NOL3,
NUTF2, OPHN1, OSBPL6, OTUD5, PARVA, PCGF5, PEA15, PFDN5, PFN2, PGAM1, PHF12, PHF21A, PHLDA2, PHLDB2, PLAT, PLCB4, PLCD1, PLEKHG4, PLIN3, PLXNA2, PMF1, PNPLA2, POLL, PPME1, PPP3R1,
PPP4R1, PRPS1, PRSS3, PRTFDC1, PTMA, PTPRF, PXN, RAD23B, RAI1, RAI14, RBP7, RBSN, RCN3, REST, RGL2, RGS10, RILPL1, RIN1, RNH1, SCRN2, SEC13, SENP6, SH2D4A, SH3BGRL3, SH3BP5L,
SH3RF1, SHC1, SHKBP1, SHMT1, SIK2, SIX5, SMS, SNX14, SORBS3, SPA17, SPAG9, SPATS2, SPIRE1, SREBF2, SRGAP1, STARD13, STK25, STMN1, STMN2, STXBP6, SYDE1, SYNM, SYNPO, TAF10, TAX1BP3,
TBC1D2, TBC1D22B, TBX3, TCEAL1, TCEAL4, TFAP2A, TFPI, TGM2, TMOD3, TMSB10, TNRC18, TNRC6C, TNS3, TOM1L2, TP53BP2, TPCN1, TPD52L2, TRIM44, TRIO, TTC21B, TUBA1C, TUBB6, TUFT1, TWF1, TWF2,
TXNRD1, UAP1, UBE2Z, UCHL1, USP40, WDR45, WDTC1, WWC1, WWC3, YAP1, YBX1, YPEL5, YWHAB, YWHAQ, ZBTB2, ZEB1, ZFAND3, ZHX3, ZNF185, ZYG11B
